spermatogenic failure 36
Caenorhabditis elegans, Alliance of Genome Resources disease annotations

A spermatogenic failure characterized by spermatozoa showing anomalies of the head, acrosome, and nucleus of the sperm resulting in reduced fertility that has material basis in heterozygous mutation in the PPP2R3C gene on chromosome 14q13.2.

Identifier: DOID:0111921
Synonyms: SPGF36
Parent terms: is a autosomal dominant disease; is a spermatogenic failure
Evidence codes: IEA electronic annotation

Associated genes (1):
- rsa-1 (Serine/threonine-protein phosphatase 2A regulatory subunit rsa-1): implicated via orthology, IEA based on PPP2R3C (Hsa)
